# FOXE1

Organism: Homo sapiens
Source: Harmonizome dataset Pathway Commons Protein-Protein Interactions
Set type: interacting protein
Association: protein-protein associations from low-throughput or high-throughput protein-protein interaction data
Measurement: association by data aggregation

forkhead box E1. This intronless gene belongs to the forkhead family of transcription factors, which is characterized by a distinct forkhead domain. This gene functions as a thyroid transcription factor which likely plays a crucial role in thyroid morphogenesis. Mutations in this gene are associated with congenital hypothyroidism and cleft palate with thyroid dysgenesis. The map localization of this gene suggests it may also be a candidate gene for squamous cell epithelioma and hereditary sensory neuropathy type I. [provided by RefSeq, Jul 2008] (NCBI Entrez Gene Database, 2304)

Genes (1):
PLCB3

Link: http://www.ncbi.nlm.nih.gov/gene/2304
